Disease: lactose intolerance
Species: Caenorhabditis elegans
Database: Alliance of Genome Resources disease annotations
Description: A carbohydrate metabolic disorder that is characterized by the impaired ability to digest lactose.
Identifier: DOID:10604
Synonyms: alactasia; Dairy Product Intolerance; Hypolactasia; Lactose Malabsorption; LM - lactose malabsorption; milk sugar intolerance
Parent terms: is a carbohydrate metabolic disorder; is a Malabsorption Syndromes
Evidence codes: IEA electronic annotation

Associated genes (1):
- mcm-6 (DNA replication licensing factor mcm-6): implicated via orthology, IEA based on MCM6 (Hsa)
